positive regulation of phenotypic switching
Gallus gallus, Gene Ontology annotations

Any process that activates or increases the frequency, rate or extent of phenotypic switching.

Identifier: GO:1900241
Synonyms: up regulation of phenotypic switching; up-regulation of phenotypic switching; upregulation of phenotypic switching
Parent terms: is a positive regulation of cellular process; is a regulation of phenotypic switching
Regulates: positively regulates phenotypic switching
Aspect: biological process
Evidence codes: IEA electronic annotation

Genes annotated directly (1):
- SOD2 (superoxide dismutase 2, mitochondrial): involved in, IEA
